Organism: Rattus norvegicus
Source: Reactome, Enrichment Map gene sets
Note: members projected from human orthologs

Genes (16):
- Hmgb1 (high mobility group box 1)
- Nkiras2 (NFKB inhibitor interacting Ras-like 2)
- S100b (S100 calcium binding protein B)
- Hmgb1l1 (high mobility group box 1 like 1)
- Nkiras1 (NFKB inhibitor interacting Ras-like 1)
- App (amyloid beta precursor protein)
- Rela (RELA proto-oncogene, NF-kB subunit)
- Ikbkb (inhibitor of nuclear factor kappa B kinase subunit beta)
- Ikbkg (inhibitor of nuclear factor kappa B kinase regulatory subunit gamma)
- Nfkb2 (nuclear factor kappa B subunit 2)
- Nfkbia (NFKB inhibitor alpha)
- Nfkbib (NFKB inhibitor beta)
- Chuk (component of inhibitor of nuclear factor kappa B kinase complex)
- Hmgb1l2 (high mobility group box 1 like 2)
- LOC134483981 (high mobility group protein B1-like)
- Ager (advanced glycosylation end product-specific receptor)

Pathway: TRAF6 mediated NF-kB activation
Identifier: R-RNO-933542.1
